Organism: Homo sapiens
Source: Enrichr library Virus-Host PPI P-HIPSTer 2020
Set type: human proteins that interact, or are predicted to interact, with a virus or viral protein
Resource: http://phipster.org/

Genes (44):
APP ATXN3 B2M BAG3 BRCA1 CDK2 CSNK2A1 EGFR ELAVL1 EP300 EPS15 ESR1 EZR FN1 GRB2 GSK3B HGS HSP90AB1 MAP3K1 MSN MYH9 NUDT1 NUDT12 PFAS PSMD4
RAD23B SFN SQSTM1 SRC STAT1 STAT3 SUMO1 SUMO2 TARS1 UBC UBD UIMC1 VCP YWHAB YWHAE YWHAG YWHAH YWHAQ YWHAZ

Gene list: Molluscum contagiosum virus subtype 1 MC098R (gene: MC098R)
